Set: GOBP_NONRIBOSOMAL_PEPTIDE_BIOSYNTHETIC_PROCESS
Species: Homo sapiens
Database: MSigDB 2026.2.Hs, GO biological process
Description: nonribosomal peptide biosynthetic process
Exact source: GO:0019184

Members (11):
- CNDP2 (carnosine dipeptidase 2)
- SLC1A1 (solute carrier family 1 member 1)
- BDH2 (3-hydroxybutyrate dehydrogenase 2)
- HAGH (hydroxyacylglutathione hydrolase)
- GSS (glutathione synthetase)
- GCLC (glutamate-cysteine ligase catalytic subunit)
- GCLM (glutamate-cysteine ligase modifier subunit)
- GGT1 (gamma-glutamyltransferase 1)
- MGST2 (microsomal glutathione S-transferase 2)
- SLC1A2 (solute carrier family 1 member 2)
- NFE2L2 (NFE2 like bZIP transcription factor 2)
